Organism: Macaca mulatta
Source: Gene Ontology annotations
Aspect: biological process
Evidence codes: IBA biological aspect of ancestor; IEA electronic annotation

Genes annotated directly (3):
- DAP (death associated protein): involved in, IBA
- DAPL1 (death associated protein like 1): involved in, IBA
- SERBP1 (SERPINE1 mRNA binding protein 1): involved in, IEA

GO term: cytosolic ribosome hibernation
A cellular process that results in the silencing of ribosomes in quiescent cells. Quiescence takes place when cells encounter unfavorable conditions and cease to grow in bacteria and yeast. It also takes place in some specialized cells in higher eukaryotes, such as eggs. Ribosomes in a hibernation state are kept silent via association with proteins with inhibitory and protective functions.
Identifier: GO:0141014
Synonyms: ribosome hibernation
Parent terms: is a negative regulation of cytoplasmic translation
